proximal/distal pattern formation
Gallus gallus, Gene Ontology annotations

The regionalization process in which specific areas of cell differentiation are determined along a proximal/distal axis. The proximal/distal axis is defined by a line that runs from main body (proximal end) of an organism outward (distal end).

Identifier: GO:0009954
Parent terms: is a regionalization
Child terms with annotated genes: proximal/distal axis specification (1); proximal/distal pattern formation involved in nephron development (4)
Aspect: biological process
Evidence codes: IBA biological aspect of ancestor; IEA electronic annotation

Genes annotated directly (1):
- DLL1 (delta like canonical Notch ligand 1): involved in, IEA

Genes annotated directly: involved in, IBA (4):
- HOXA9 (homeobox A9)
- HOXB9 (homeobox B9)
- HOXC9 (homeobox C9)
- HOXD9 (homeobox D9)

Further genes annotated to more specific terms (5):
- IRX1 (iroquois homeobox 1)
- IRX2 (iroquois homeobox 2)
- OSR1 (odd-skipped related transciption factor 1)
- A0A8V1A7R6
- SIX3 (SIX homeobox 3)
